# VA4(WBbt:0004866)

Organism: Caenorhabditis elegans
Source: WormEnrichr library Anatomic Associations WormBase 2018
Set type: genes associated with an anatomical structure

Genes (10):
- ace-2 (Carboxylic ester hydrolase)
- bnc-1 (Basonuclin zinc finger protein homolog)
- cfi-1 (AT-rich interactive domain-containing protein cfi-1)
- cho-1 (High-affinity choline transporter 1)
- dbl-1 (Protein dbl-1)
- del-1 (Amiloride-sensitive sodium channel subunit alpha;Degenerin del-1)
- exc-7 (RRM domain-containing protein)
- pag-3 (Zinc finger protein GFI1 homolog pag-3)
- unc-17 (Vesicular acetylcholine transporter unc-17)
- unc-6 (Netrin unc-6)
